Organism: Mus musculus
Source: Mouse Genome Informatics, Mammalian Phenotype annotations of single-gene genotypes

Genes whose perturbation gives this phenotype (2):
- Mlxipl (MLX interacting protein-like): Mlxipl<tm1Kuy>/Mlxipl<tm1Kuy> PMID:29669261
- Nr1h4 (nuclear receptor subfamily 1, group H, member 4): Nr1h4<tm1.1Mbj>/Nr1h4<tm1.1Mbj> PMID:23700488

Phenotype: increased cecum weight
increase in the weight of the large sac at the ileum and large intestine junction
Identifier: MP:0031236
Synonyms: increased caecum weight
Parent terms: is a abnormal cecum weight
